Organism: Rattus norvegicus
Source: Rat Genome Database disease ontology annotations
Evidence codes: IEP expression pattern; IMP mutant phenotype; ISO sequence orthology

Genes annotated directly (7):
- Ext1 (exostosin glycosyltransferase 1): ISO from CTD; ISO from OMIM; ISO from ClinVar PMID:10639137; 1 more
- Sdha (succinate dehydrogenase complex flavoprotein subunit A): ISO from ClinVar PMID:20484225
- Chi3l1 (chitinase 3 like 1): ISO PMID:12598313
- Taf15 (TATA-box binding protein associated factor 15): ISO PMID:10602519
- Col2a1 (collagen type II alpha 1 chain): ISO from CTD PMID:23770606; ISO PMID:23770606
- Mtor (mechanistic target of rapamycin kinase): disease progression, IMP PMID:22761648
- Fgfr3 (fibroblast growth factor receptor 3): IEP PMID:17907424

Further genes annotated to more specific terms (6):
Bcl2, Mki67, Pdgfra, Nr4a3, Cd99, Il1a

Disease: chondrosarcoma
A bone sarcoma that has material basis in cells derived from transformed cells that produce cartilage.
Identifier: DOID:3371
Synonyms: cartilaginous cancer; chondrosarcoma of bone; chondrosarcomas; primary chondrosarcoma of the bone
Parent terms: is a bone sarcoma
Child terms with annotated genes: mesenchymal chondrosarcoma (5); extraskeletal myxoid chondrosarcoma (2)
